# ZNF296 (zinc finger protein 296)

Organism: Homo sapiens
Source: ChEA3 tissue library, heart
Content: genes co-expressed with the factor in samples of this tissue

Co-expressed genes (300):
UTF1, POU5F1, CRIPTO3, RP11-240B13.2, ALPG, HRH3, ECEL1, ZDHHC22, RHOV, NANOGP2, MAD2L2, TERT, ECEL1P1, LHFPL4, CAMKV, NANOGP8, DPPA5, FA2H, SYT6, LARGE2, CNMD, SOX2, FAM220CP, CARMIL3, NMU,
MFSD6L, FCHO1, GLDC, PCSK9, DPPA2, CARMIL2, CBLC, TMEM125, TUBB8P7, CRYGEP, PRR35, PDZD4, HES3, CPNE9, CLN8, VSTM2B, ZSCAN10, PMAIP1, GDPD2, PLA2G3, CKMT1A, KRTCAP3, TUBB8, POU5F1P3, KIF5A,
SEPHS1, CKMT1B, KCNG3, CRIPTO, GABRQ, PRKCG, EGR4, FGF19, GRB7, NLRP2, DDIT4, USP44, PNPLA5, GUCA1A, GLS2, FRAT2, ANKRD24, FOXH1, JPH4, HTR3A, EPHA1, UBE2SP2, HMGA1P1, CTD-2545M3.6, HSP90AB1,
CILP2, TEX19, MEF2B, CYP2S1, ETV4, CD19, DNMT3B, VASH2, MATK, MEIOB, MT1G, PALM3, PABPC1L2B, EFNA3, PHC1, CALB1, TNFRSF8, LEFTY1, EPHX3, CRYBG2, DAZL, RASAL1, BHLHE23, POU5F1P4, HTR2C,
HTR1D, PIF1, AC104131.1, AP1M2, FXYD7, XXBAC-B444P24.10, PIPOX, ACTL6B, TMEM132D, KLK8, CFAP95, MAGEA4, KCNQ2, CRABP1, GABRA5, UCMA, ERAS, ABHD12B, ZDHHC19, FBXL16, RPSAP28, FAM120A2P, PTMA, RP11-640N20.6, SYNGR3,
EEF1A1P17, KLK13, VRTN, DCAF12L1, PLAAT5, SYT3, RP11-104D3.2, FAM131B, SALL2, NLRP7, SLC7A3, L1TD1, CYP2A13, CLDN3, SYN3, CLDN6, PHF21B, CTD-2537I9.19, PRR5-ARHGAP8, C19orf84, FGF4, C2CD4C, BRSK2, GALNT3, TCERG1L,
TTYH1, TERF1, FOXB1, PNMA5, UNC5A, TAFA5, NPAS1, ADGRG5, KREMEN2, KDF1, SUSD3, FBXO2, DRD4, FOXA3, PIM2, SULT4A1, EEF1A1P5, ZNF589, RP11-759L5.2, RTN4R, AC022182.2, P2RX2, GNG4, NR1I2, PDCL2,
DPEP3, CRISP2, NUTM1, DRAXIN, SLC4A11, EIF4E1B, HTR6, ELMO3, UBE2SP1, TTLL6, RND2, NPTX1, CD164L2, CRB3, RPL4P3, RBFOX3, DBNDD1, RPSAP11, RPL10L, HES6, SHISA7, NKX1-2, C1orf94, DPF1, CNIH2,
ZNF398, GABRA3, ACTB, RP11-389O22.4, PRSS8, IDO1, PODXL2, EEF1A1P42, UNC13A, RPL7AP66, CRYGD, FNDC11, RP11-214N15.5, TENT5B, GRIK5, CYP26A1, TOP1MT, RPRM, HHLA1, EEF1A1P34, ZFP42, MSX2P1, PKMYT1, CDC20P1, NLRP12,
TSGA10IP, RP11-307I14.2, EEF1A1P12, CHEK2, PAK1, RPS23P7, CTB-147C22.3, TUBB4A, RP11-440K22.1, M1AP, LSR, ARHGEF16, RP11-388B24.4, MTA3, NPM1P50, GPC4, NANOGP1, RP11-543B16.2, EEF1A1P15, ELF3, RHEBL1, SNRPA, CDCA5, NPM3, GPC2,
POU3F1, SMPDL3B, ADD2, SCNN1G, RIMS4, RP11-166J22.1, RCC2, CD24, ZNF581, EXOSC7, CACNG7, TUBB8B, CEBPZ, PRELID1P1, RPL39L, CLDN7, RP11-229A12.2, EEF1A1P7, C1QL2, C13orf42, RBM46, RPL3P2, SIRT1, CDC20, RTP1,
RPS6KA1, CTA-351J1.1, FOXI3, SLC25A3P1, RP11-296A18.5, YBX2, TFAP2C, THOC6, ACTBP2, TTBK1, FAM90A28P, MAP7, CHGA, AEN, CCDC92B, RTBDN, KLRG2, RPL7AP38, NUDT1, RP3-406A7.1, AC016577.1, RP11-356M20.1, MROH3P, EEF1A1P38, EEF1A1P27
